# ACADSB

Organism: Homo sapiens
Source: Harmonizome dataset Pathway Commons Protein-Protein Interactions
Set type: interacting protein
Association: protein-protein associations from low-throughput or high-throughput protein-protein interaction data
Measurement: association by data aggregation

acyl-CoA dehydrogenase, short/branched chain. Short/branched chain acyl-CoA dehydrogenase(ACADSB) is a member of the acyl-CoA dehydrogenase family of enzymes that catalyze the dehydrogenation of acyl-CoA derivatives in the metabolism of fatty acids or branch chained amino acids. Substrate specificity is the primary characteristic used to define members of this gene family. The ACADSB gene product has the greatest activity towards the short branched chain acyl-CoA derivative, (S)-2-methylbutyryl-CoA, but also reacts significantly with other 2-methyl branched chain substrates and with short straight chain acyl-CoAs. The cDNA encodes for a mitochondrial precursor protein which is cleaved upon mitochondrial import and predicted to yield a mature peptide of approximately 43.7-KDa. [provided by RefSeq, Jul 2008] (NCBI Entrez Gene Database, 36)

Genes (34):
FKBP8, NUP160, SPNS1, TRIM21, SUCLG2, SEC61A1, ETFB, UBD, CAMK2G, ETFA, ATAD1, SUMO2, PDHA1, SEC61A2, SLC1A5, HNF4A, TMEM33, USP19, CDK1, LRPPRC, GCN1, DMWD, UNC45A, DOCK7, PYGL,
SAAL1, PARK7, HMOX2, SRPRB, CSE1L, HERC2, UBC, TNPO3, NEURL4

Link: http://www.ncbi.nlm.nih.gov/gene/36
